microRNA set: AUCAUAC
Species: Homo sapiens
Database: miEAA, miRBase Seed family mature

microRNAs (2):
hsa-miR-154-3p, hsa-miR-487a-3p
